Organism: Rattus norvegicus
Source: Gene Ontology annotations
Aspect: molecular function
Evidence codes: EXP inferred from experiment; IBA biological aspect of ancestor; IDA direct assay; IEA electronic annotation; ISO sequence orthology

Genes annotated directly (1):
- Sqle: enables, EXP PMID:17112472; IDA PMID:7814369; IEA; IBA; 1 more

GO term: squalene monooxygenase activity
Catalysis of the reaction: H+ + NADPH + O2 + squalene = (S)-2,3-epoxysqualene + H2O + NADP+.
Identifier: GO:0004506
Synonyms: squalene,NADPH:oxygen oxidoreductase (2,3-epoxidizing) activity
Parent terms: is a oxidoreductase activity, acting on paired donors, with incorporation or reduction of molecular oxygen, reduced flavin or flavoprotein as one donor, and incorporation of one atom of oxygen
